GOBP_REGULATION_OF_PROTEIN_K63_LINKED_UBIQUITINATION
Homo sapiens, MSigDB 2026.2.Hs, GO biological process

regulation of protein K63-linked ubiquitination

Exact source: GO:1900044

Members (16):
- PLAA (phospholipase A2 activating protein)
- CUL3 (cullin 3)
- PTPN22 (protein tyrosine phosphatase non-receptor type 22)
- RIPK2 (receptor interacting serine/threonine kinase 2)
- BIRC2 (baculoviral IAP repeat containing 2)
- GPS2 (G protein pathway suppressor 2)
- KCTD10 (potassium channel tetramerization domain containing 10)
- UBE2V2 (ubiquitin conjugating enzyme E2 V2)
- PARP10 (poly(ADP-ribose) polymerase family member 10)
- SASH1 (SAM and SH3 domain containing 1)
- NOD2 (nucleotide binding oligomerization domain containing 2)
- UBE2V1 (ubiquitin conjugating enzyme E2 V1)
- DDX3X (DEAD-box helicase 3 X-linked)
- CEP63 (centrosomal protein 63)
- MIR138-1 (microRNA 138-1)
- UBE2N (ubiquitin conjugating enzyme E2 N)
